PMC8068315-NIHMS1689264-supplement-3.xlsx-2 LowTra Down-Gene
Homo sapiens, Enrichr library Rummagene signatures

Study: PMC8068315
Set type: gene sets mined from supplementary tables of open-access papers
Resource: https://rummagene.com/

Labelled down (49):
- ERBB3 (erb-b2 receptor tyrosine kinase 3)
- PRKACB (protein kinase cAMP-activated catalytic subunit beta)
- MARK1 (microtubule affinity regulating kinase 1)
- INSR (insulin receptor)
- CHEK1 (checkpoint kinase 1)
- SSU72 (SSU72 homolog, RNA polymerase II CTD phosphatase)
- CAMKV (CaM kinase like vesicle associated)
- PRKACA (protein kinase cAMP-activated catalytic subunit alpha)
- PRKDC (protein kinase, DNA-activated, catalytic subunit)
- MTOR (mechanistic target of rapamycin kinase)
- AURKA (aurora kinase A)
- PPP1R15A (protein phosphatase 1 regulatory subunit 15A)
- WEE1 (WEE1 G2 checkpoint kinase)
- CDC42BPA (CDC42 binding protein kinase alpha)
- BMPR1B (bone morphogenetic protein receptor type 1B)
- CLK2 (CDC like kinase 2)
- PIP5K1C (phosphatidylinositol-4-phosphate 5-kinase type 1 gamma)
- BMPR2 (bone morphogenetic protein receptor type 2)
- NTRK3 (neurotrophic receptor tyrosine kinase 3)
- PIK3R4 (phosphoinositide-3-kinase regulatory subunit 4)
- PTPN23 (protein tyrosine phosphatase non-receptor type 23)
- BUB1B (BUB1 mitotic checkpoint serine/threonine kinase B)
- NTRK1 (neurotrophic receptor tyrosine kinase 1)
- STRADB (STE20 related adaptor beta)
- PPP1R36 (protein phosphatase 1 regulatory subunit 36)
- FES (FES proto-oncogene, tyrosine kinase)
- NRBP2 (nuclear receptor binding protein 2)
- BLK (BLK proto-oncogene, Src family tyrosine kinase)
- WNK3 (WNK lysine deficient protein kinase 3)
- PKN3 (protein kinase N3)
- SRPK3 (SRSF protein kinase 3)
- TRRAP (transformation/transcription domain associated protein)
- BMPR1A (bone morphogenetic protein receptor type 1A)
- LMTK1 (lemur tail kinase 1)
- FRK (fyn related Src family tyrosine kinase)
- SMG1 (SMG1 nonsense mediated mRNA decay associated PI3K related kinase)
- CTDSPL2 (CTD small phosphatase like 2)
- PTPRZ1 (protein tyrosine phosphatase receptor type Z1)
- ITK (IL2 inducible T cell kinase)
- CAMK1G (calcium/calmodulin dependent protein kinase IG)
- FLT3 (fms related receptor tyrosine kinase 3)
- PI4KB (phosphatidylinositol 4-kinase beta)
- PTPN9 (protein tyrosine phosphatase non-receptor type 9)
- ERN2 (endoplasmic reticulum to nucleus signaling 2)
- PIP4K2A (phosphatidylinositol-5-phosphate 4-kinase type 2 alpha)
- DUSP21 (dual specificity phosphatase 21)
- NRBP1 (nuclear receptor binding protein 1)
- WNK1 (WNK lysine deficient protein kinase 1)
- PASK (PAS domain containing serine/threonine kinase)
